Gene list: CRB1
Species: Homo sapiens
Database: Harmonizome dataset Pathway Commons Protein-Protein Interactions
Description: crumbs family member 1, photoreceptor morphogenesis associated. This gene encodes a protein which is similar to the Drosophila crumbs protein and localizes to the inner segment of mammalian photoreceptors. In Drosophila crumbs localizes to the stalk of the fly photoreceptor and may be a component of the molecular scaffold that controls proper development of polarity in the eye. Mutations in this gene are associated with a severe form of retinitis pigmentosa, RP12, and with Leber congenital amaurosis. Alternate splicing results in multiple transcript variants, some protein coding and some non-protein coding.[provided by RefSeq, Apr 2012] (NCBI Entrez Gene Database, 23418)
Link: http://www.ncbi.nlm.nih.gov/gene/23418
Set type: interacting protein
Association: protein-protein associations from low-throughput or high-throughput protein-protein interaction data
Measurement: association by data aggregation

Genes (130):
LDB3, QTRT2, GSN, CROT, GCN1, F7, MIA2, CFH, DCD, CD2BP2, SLC9A8, IGDCC4, PALB2, KRT13, KRT6A, CEP44, PHC3, CABLES1, DERL1, SCAF1, TSC22D1, PSMD13, SETX, KRT14, MYL4,
KRT1, CFD, PDZRN4, ZNF292, SERPING1, KCNMA1, RANBP2, AGA, PCED1B, CACNA1I, FN1, PLA2G4F, CLCA2, TTPAL, KRT5, ST13, HPX, EXOC6, GRAP2, DGKG, NPHS1, ADRA1B, SCN5A, GARIN5B, TTN,
KRT16, MYLK3, CNOT1, APOC3, SLC1A5, NCOA3, AHSG, CFB, CAMTA1, PRKAR1A, JARID2, ITGA2, TIAM1, SLA2, SH3BP5, HP, TLN2, TTR, CDC45, PDE4B, SLC25A13, APOC1, OR3A2, OR2T6, APOC2,
GABBR1, DDX56, RLF, SGO2, ITGB5, PRSS3, KIAA0232, CHKB, CST3, PF4V1, OR8D2, EXT2, APOA4, RYR2, PATJ, PPBP, ALB, AMPD3, AP4E1, LAT, KRT6B, APOA2, PALS1, SPATA31A7, FGA,
SORBS3, GFAP, DICER1, RANBP3, OBSL1, APOA1, THRAP3, KRT10, SACS, SPAST, CDCP1, PLAG1, KLK3, RESF1, F2, IGKC, ITIH1, DDB1, APOE, PEG3, ZNF232, IGHG1, DMD, TRAPPC11, PCDH1,
AP1M1, ATM, NLRC4, KRT9, GJC2
